# SMAD3-21741376-HESC-HUMAN

Organism: Homo sapiens
Source: Harmonizome dataset ChEA Transcription Factor Binding Site Profiles
Set type: transcription factor binding site profile
Association: gene-transcription factor binding site profile associations from low-throughput or high-throughput transcription factor functional studies
Measurement: association by data aggregation

Genes (1150):
AAR2, AATF, ABCB11, ABCC12, ABCD4, ABHD4, ABRA, ACAA2, ACOXL, ACSM4, ACSS1, ACSS3, ACTA2, ACTN1, ADAM10, ADAM28, ADAMTS16, ADAMTS8, ADAMTSL1, ADAR, ADARB2, ADCY2, ADGRF1, ADGRF2P, ADGRF4,
ADGRG7, ADRA2C, AFAP1, AFF1, AFF3, AFP, AGFG2, AGPAT3, AGTR1, AHNAK, AHSA2P, AK8, AKAP13, AKT2, ALDH18A1, ALDH1B1, ALG14, ALK, ALKBH5, ALOX5AP, ALPK2, ALPP, AMOT, ANGPT1, ANGPT2,
ANGPTL2, ANK2, ANKDD1A, ANKFN1, ANKRD1, ANKRD11, ANKRD44, ANKRD6, ANKS1B, ANP32A, AP4S1, APC, APOA4, APOLD1, ARAP2, ARG1, ARHGAP18, ARHGAP22, ARHGAP24, ARHGAP26, ARHGAP32, ARHGEF11, ARHGEF4, ARID1B, ARK2C,
ARL11, ARL14EP, ARL4D, ARMC7, ARX, ASH2L, ASIC2, ASPHD2, ASTN2, ATF3, ATL2, ATP12A, ATP6V1B2, ATP8A1, ATPAF1, ATPAF2, ATXN7L1, AXIN2, B3GALT5, B3GALT5-AS1, B4GALT4, BACE1, BAHD1, BAK1, BATF3,
BBC3, BCAR3, BCAS1, BCAS3, BCAT1, BCL2L1, BCL9L, BCR, BDH1, BEND3, BHLHE40, BICC1, BICD1, BICRA, BLCAP, BLK, BMAL2, BMI1, BMP2, BMP7, BOD1L2, BPNT2, BRINP3, BTAF1, BTBD3,
BTRC, C10orf90, C14orf93, C1D, C1orf21, C2CD3, C8B, CACHD1, CACNA1B, CACNA1D, CACNA2D4, CADM1, CAMK2G, CAMKK2, CAMTA1, CAPN14, CAPN15, CAPZA3, CASQ1, CAV1, CBX1, CCBE1, CCDC177, CCDC24, CCDC34,
CCDC81, CCDC97, CCL2, CCM2, CCND3, CCNG1, CCNL1, CCNQP1, CCT6B, CD300E, CD5, CD83, CDC27, CDC42EP3, CDC50CP, CDH22, CDH23, CDH3, CDH4, CDK15, CDKN2AIP, CDKN3, CDYL, CELA3B, CELF4,
CEP152, CEP162, CEP55, CER1, CFAP410, CFAP52, CGNL1, CHAF1A, CHAF1B, CHI3L1, CHODL, CHRM3, CHST11, CISD1, CLDN1, CLDN18, CLDN22, CLEC16A, CLIC4, CLIP2, CLIP4, CMKLR1, CMTM3, CMTR1, CNDP2,
CNGA3, CNGA4, CNNM1, CNTLN, CNTNAP2, COBLL1, COG1, COL21A1, COL22A1, COL23A1, COL5A2, COMMD2, COMMD7, COPS9, CORO2B, COX7B2, CP, CPE, CPEB3, CPEB4, CPZ, CRACD, CRB1, CRIPTO, CRTAM,
CSNK1E, CST5, CTF1, CTIF, CTNND1, CTSC, CUBN, CUEDC1, CWC27, CXCR4, CYP24A1, CYP2A6, CYP2C19, CYP4B1, CYRIA, DAAM1, DAB1, DAB2IP, DACT2, DARS2, DCLK1, DCSTAMP, DDIT4, DDIT4L, DDX28,
DDX47, DDX51, DDX6, DENND2B, DEXI, DGKD, DHRS3, DHX8, DIAPH3, DISP1, DLC1, DLGAP4, DMBX1, DMTF1, DMTN, DNAAF10, DNAJC15, DNMBP, DOCK8, DOK5, DORIP1, DPH1, DPYSL2, DRD2, DSC1,
DSCAML1, DST, DTL, DUS2, DUSP13B, DUSP29, DUSP5, E2F3, EDN1, EEA1, EFCAB14, EFHD2, EFNA5, EGFL7, EGFLAM, EHD3, EHF, EHHADH, EIF4EBP1, ELAPOR2, ELMO1, ELOVL2, EMILIN2, ENC1, ENPEP,
ENSA, ENTPD4, EOMES, EPC2, EPHA2, EPHA4, EPHB3, EPS8, EPSTI1, ERICH1, ERP29, ERRFI1, ESX1, ETFB, ETS1, ETS2, ETV3L, ETV6, EVX2, EXOC6, EXTL2, EYA2, FAM114A2, FAM124A, FAM131C,
FAM135B, FAM161A, FAM167A, FAM169BP, FAM171A1, FAM174B, FAM184A, FAM222A, FAM234B, FAR1, FAS, FBN1, FBN2, FBXL17, FBXL3, FBXO21, FBXO34, FBXW4, FGD4, FGF1, FGF13, FGF17, FGFR2, FGGY, FH,
FHOD3, FIBIN, FILIP1L, FKSG49, FLNB, FLOT1, FLRT2, FLT1, FMN1, FMN2, FMOD, FN1, FNBP4, FOXA2, FOXC1, FOXE1, FOXI1, FOXI2, FOXL2, FOXL2NB, FOXN4, FOXP2, FOXQ1, FREM1, FREM2,
FRG2C, FRY, FSHR, FST, FYB2, FZD1, FZD4, GAB2, GABRB3, GAD2, GADD45A, GALNT10, GALNT15, GALNT17, GALNT7, GAS5, GAS7, GASK1B, GATA3, GATA4, GATA6, GCNT1, GCNT2, GEMIN7, GFPT2,
GID4, GJB3, GJB5, GLIPR2, GLIS3-AS1, GLT1D1, GLUL, GMPPB, GNA13, GNG2, GNG4, GOLGA7B, GOT1, GPA33, GPAT3, GPC4, GPC6, GPD2, GPHB5, GPM6B, GPR39, GPR45, GPR6, GPR78, GPX3,
GRAP2, GREB1, GRIA1, GRIA3, GRIK3, GRIN2B, GRIP1, GRPR, GRSF1, GSC, GSDMC, GUCY1B2, GYG1, GYPE, H2BW4P, HAND1, HDAC9, HDDC2, HDGF, HEATR6, HEMK2, HEXB, HIC1, HIKESHI, HMCN1,
HMGA2, HNF1B, HNF4A, HNRNPH3, HNRNPM, HOXB1, HOXD13, HRK, HROB, HS3ST1, HS3ST2, HS3ST3A1, HS3ST3B1, HS6ST1, HSD17B4, HSPB8, HTT, HYDIN, IDO1, IDO2, IER3, IFNE, IFNG, IGBP1, IGSF21,
IL12B, IL17RA, IL18R1, IL20RA, IL22RA2, IL33R, ILDR1, IMPG2, INO80C, INO80D, INPP4A, INTS14, INTS7, IP6K1, IPMK, IQCF3, IRF2BP1, ITGA5, ITGA6, ITGA9, ITGB1, ITGB6, JADE1, JADE2, JAKMIP1,
JAKMIP3, JAZF1, JKAMP, KAT14, KAT6B, KCNB1, KCNF1, KCNIP2, KCNMA1, KCNN2, KCNV2, KCTD1, KCTD6, KDM4C, KHDRBS3, KIAA1671, KIF26B, KISS1, KIZ, KL, KLF4, KLF5, KLF6, KLF7, KLHL14,
KLHL4, KLHL6, KLRA1P, KMO, L3HYPDH, LAMA3, LAMC3, LARP1, LCA5L, LEFTY1, LEFTY2, LEPROTL1, LGI1, LGR5, LGR6, LHFPL2, LHX1, LHX8, LIFR, LIN28A, LINC00479, LINC01121, LINC01465, LINC01559, LINC02694,
LINC02817, LINC03040, LIPI, LLGL1, LMCD1, LMNTD1, LMO1, LMX1A, LMX1B, LNX1, LOC284379, LOC284441, LRBA, LRFN2, LRIG1, LRIG3, LRP8, LRRC2, LRRC37A, LRRC43, LRRC8D, LRRFIP1, LRRN1, LRTM1, LTBP2,
LYPD6B, LYZL1, LYZL2, LYZL4, LZTS1, MACC1, MACF1, MADD, MAF, MAGEF1, MAGI1, MANBA, MANBAL, MANEA, MAP2K6, MAP3K13, MAP3K14, MAP3K21, MAP3K7, MAP3K8, MAP4, MAP7, MAPK10, MARCHF11, MARCHF4,
MARCHF5, MAT2B, MATN2, MBD5, MCC, MCCC1, MDH1, MDS2, MECOM, MEDAG, MEGF10, MEGF9, MEIG1, MEIS1, MESP2, MFAP3, MICAL2, MIG7, MILR1, MINAR1, MINDY3, MIR9-1HG, MIR99AHG, MIXL1, MLLT10,
MLYCD, MMP20, MN1, MORF4L2, MPHOSPH6, MRC2, MRGPRX1, MRM1, MRPL15, MRPL46, MRPS11, MRPS15, MRPS18A, MRPS23, MRPS25, MRPS6, MSANTD1, MSH6, MSMB, MTRES1, MUC20, MVB12B, MXI1, MXRA5, MYO10,
MYO16, MYO1B, MYO3B, MYO5B, MYOCD, MYOF, NALF2, NANOGP1, NARS2, NAV3, NBAS, NBEAL2, NDFIP1, NDRG4, NDST2, NEBL, NEDD4L, NEDD9, NELL1, NENF, NFASC, NFATC2, NFYB, NHERF1, NKAIN1,
NLRP12, NMUR2, NNAT, NOC4L, NODAL, NOS2, NOTCH1, NOX5, NPBWR1, NPCDR1, NPM3, NPVF, NPY4R, NR3C1, NR4A3, NRCAM, NREP, NRG3, NRIP1, NRSN1, NRXN2, NSUN2, NTF3, NTM, NTN1,
NUAK1, NUAK2, NUMB, NXN, NXT1, ODC1, OGDHL, OR1M1, OR6B3, OR6V1, OSCP1, OTOS, OVOL2, PA2G4P4, PABPC1, PACSIN1, PACSIN2, PALLD, PAPOLA, PAPSS1, PARVA, PATJ, PAX2, PAX6, PAX9,
PBOV1, PCARE, PCDH1, PCID2, PCSK2, PCTP, PDCD4, PDE10A, PDE4B, PDE4D, PDE8A, PDHA1, PDLIM1, PDYN, PDZD2, PDZK1, PDZRN3, PERP, PFDN4, PGAP1, PHACTR2, PHC2, PHETA1, PIGM, PIK3CG,
PIM1, PIPOX, PIRT, PITX2, PKD1L3, PKDCC, PKM, PLAGL1, PLAUR, PLCB1, PLCH1, PLCZ1, PLEKHA7, PLEKHM3, PLN, PLPP7, PLXNA2, PLXNA4, PMEPA1, PMFBP1, PMS1, PMS2P3, PNO1, PNPLA1, PODXL,
POGLUT1, POLG2, POLL, POLR1A, POSTN, POU2F1, POU5F1, PPFIA4, PPIF, PPM1D, PPM1H, PPP1R15B, PPP1R16B, PRAG1, PRAP1, PRDM1, PRDM14, PRDX5, PRELID2, PREX1, PRICKLE2, PRIMA1, PRKCQ, PRL, PRLR,
PRMT2IP, PRR23E, PSKH2, PSMD6, PTPN13, PTPRE, PTPRM, PTPRO, PTPRR, PTPRT, PUM3, PVT1, PXN, PXT1, PYCR2, RAB17, RAB20, RAB25, RAB37, RAB5B, RAI1, RALGPS1, RASAL2, RASGEF1B, RASL11B,
RASSF10, RASSF3, RD3, REPS2, RESF1, RFC5, RGMB, RHOBTB3, RHOU, RIPPLY1, RLF, RNASE9, RNF19A, RNF213, RNLS, ROR1, ROR2, RPIA, RPRM, RPS6KC1, RRBP1, RREB1, RRP15, RTN4RL1, RUNX1T1,
RXRG, RYR3, S100A2, S100PBP, S1PR3, SACK1F, SACM1L, SAG, SALL1, SAMSN1, SARAF, SCAMP1, SCARNA17, SCARNA3, SCD5, SCEL, SCGB1A1, SDCCAG8, SDK2, SDSL, SEC22A, SEL1L, SEMA3E, SEMA5A, SEMA6D,
SEMA7A, SEPTIN9, SERINC3, SERPIND1, SETBP1, SETD2, SEZ6, SFRP1, SFSWAP, SGMS1, SH2D4A, SH3BP5, SH3PXD2A, SHB, SHE, SHQ1, SIPA1L1, SIPA1L2, SLAMF1, SLC13A3, SLC14A2, SLC1A1, SLC20A1, SLC20A2, SLC22A16,
SLC24A4, SLC25A13, SLC25A19, SLC25A44, SLC28A3, SLC2A14, SLC2A9, SLC30A1, SLC30A7, SLC34A2, SLC35A3, SLC35A4, SLC35B3, SLC35F3, SLC35F5, SLC36A2, SLC38A2, SLC44A5, SLC46A3, SLC49A4, SLC4A1AP, SLC5A3, SLC6A20, SLC71A1, SLC7A5,
SLC7A5P2, SMAD2, SMAD3, SMAD6, SMAD7, SMIM19, SMTNL1, SNORA37, SNORA59B, SNORA74A, SNORD123, SNORD44, SNORD75, SNORD77, SNORD78, SNORD79, SNORD81, SNRPF, SNX11, SNX18, SNX7, SNX9, SOCS6, SOX17, SOX21,
SP2, SPACA9, SPATA31B1P, SPATA9, SPDL1, SPESP1, SPINT2, SPOCK3, SPPL3, SPRY2, SPRY4, SRC, SREK1IP1, SRL, SRRM4, SSBP3, ST3GAL2, ST3GAL4, ST3GAL5, ST6GAL2, ST8SIA1, ST8SIA4, STAP2, STARD13, STARD4,
STAT4, STING1, STK35, STK38L, STRIP2, STRN3, STT3B, STX17, STX8, STYXL2, SUCO, SUGCT, SULF2, SUMO1P1, SUPT7L, SV2B, SYNDIG1L, SYNE1, SYNJ1, SYNM, SYNPO, SYNPO2L, SYT2, TACC1, TAF1,
TAF8, TAGLN2, TAL2, TANC1, TARBP1, TAS2R1, TBC1D14, TBC1D2, TBC1D22B, TBC1D5, TBX3, TBXAS1, TCERG1L, TCF4, TCF7L1, TCF7L2, TCIM, TDRD10, TDRD3, TDRD7, TEDDM1, TENM2, TESC, TEX38, TGFBR2,
TH, THEM4, THSD7B, TIPARP, TIPRL, TLR4, TLR5, TM6SF1, TMC1, TMC3, TMC5, TMED3, TMEM108, TMEM116, TMEM132B, TMEM132D, TMEM135, TMEM163, TMEM244, TMEM255B, TMEM260, TMEM270, TMEM39A, TMEM40, TMEM86A,
TMEM87B, TMEM92, TMPRSS5, TMTC1, TNC, TNFAIP8, TNFRSF8, TNFSF4, TNFSF8, TNIK, TNIP1, TNK2, TNR, TOGARAM2, TOMM20, TOMM7, TOX2, TP53I11, TP53TG5, TPK1, TPM1, TRAK1, TRAPPC9, TREH, TRIB1,
TRIM2, TRIM29, TRIM32, TRIM71, TRMT9B, TRPA1, TRPM7, TRPV3, TSEN2, TSHZ3, TSKU, TSPAN8, TTYH3, TVP23C, TXN2, TYRO3, UBAC2, UBIAD1, UCN3, UHMK1, ULK4, UPF3A, UPK1B, UQCRHL, USP2,
USP24, USP3, USP53, VANGL1, VASH1, VCAM1, VDAC2, VLDLR, VPS13D, VRTN, VWA3B, WARS1, WDR1, WDR44, WDR75, WDR88, WLS, WNK1, WNT4, WSB2, WSCD1, WSCD2, WWC1, XDH, XKR6,
XPA, XYLT2, YARS1, YPEL2, ZBTB16, ZBTB8A, ZC3H12C, ZHX2, ZMIZ1, ZNF114, ZNF148, ZNF18, ZNF184, ZNF202, ZNF385B, ZNF516, ZNF532, ZNF608, ZNF630, ZNF648, ZNF670, ZNF695, ZNF830, ZNRF3, ZSWIM5

Study: PMID:21741376
